Organism: Arabidopsis thaliana
Source: Gene Ontology annotations
Aspect: molecular function
Evidence codes: IBA biological aspect of ancestor; IDA direct assay; IEA electronic annotation; IGI genetic interaction; IMP mutant phenotype

Genes annotated directly (3):
- AT5G56610 (Phosphotyrosine protein phosphatases superfamily protein): enables, IDA PMID:29476828; IGI with SGD:S000001142 PMID:29476828; IEA; IBA
- AT3G58830 (haloacid dehalogenase (HAD) superfamily protein): enables, IDA PMID:27541283; IMP PMID:27541283; IDA PMID:27614107; IMP PMID:27614107; 2 more
- AT2G35680 (Phosphotyrosine protein phosphatases superfamily protein): enables, IDA PMID:29476828; IGI with SGD:S000001142 PMID:29476828; IEA; IBA

GO term: phosphatidylglycerophosphatase activity
Catalysis of the reaction: phosphatidylglycerophosphate + H2O = phosphatidylglycerol + phosphate.
Identifier: GO:0008962
Parent terms: is a phosphatase activity
